Organism: Mus musculus
Source: miEAA, GO Annotations mature

microRNAs (2):
- mmu-miR-128-3p
- mmu-miR-142a-3p

microRNA set: positive regulation of neuroinflammatory response (GO:0150078)
